Gene list: hlcs
Species: Homo sapiens
Database: Harmonizome dataset GeneRIF Biological Term Annotations
Description: holocarboxylase synthetase (biotin-(proprionyl-CoA-carboxylase (ATP-hydrolysing)) ligase). This gene encodes an enzyme that catalyzes the binding of biotin to carboxylases and histones. The protein plays an important role in gluconeogenesis, fatty acid synthesis and branched chain amino acid catabolism. Defects in this gene are the cause of holocarboxylase synthetase deficiency. Multiple alternatively spliced variants, encoding the same protein, have been identified.[provided by RefSeq, Jun 2011] (NCBI Entrez Gene Database, 3141)
Set type: biological term
Association: gene-biological term associations from literature-supported statements describing functions of genes
Measurement: association by literature curation

Genes (6):
- BTD (biotinidase)
- HDAC1 (histone deacetylase 1)
- HLCS (holocarboxylase synthetase)
- MECP2 (methyl-CpG binding protein 2)
- NCOR1 (nuclear receptor corepressor 1)
- DNMT1 (DNA methyltransferase 1)
